Organism: Homo sapiens
Source: Gene Ontology annotations
Aspect: biological process
Evidence codes: IBA biological aspect of ancestor; ISS sequence or structural similarity

Genes annotated directly (2):
- KIF26B (kinesin family member 26B): involved in, IBA
- SALL1 (spalt like transcription factor 1): involved in, ISS

GO term: ureteric bud invasion
The process in which the ureteric bud grows along its axis and contributes to the formation of the metanephros.
Identifier: GO:0072092
Parent terms: is a developmental growth involved in morphogenesis; part of ureteric bud elongation; part of metanephric renal vesicle formation
